Organism: Homo sapiens
Source: Harmonizome dataset DrugBank Drug Targets
Set type: drug
Association: protein-drug associations by manual literature curation
Measurement: association by literature curation

Genes (10):
CYP2C8, CYP3A5, CYP2C19, CYP2B6, ABCB1, CYP3A7, CYP2D6, CYP2C9, CYP2A6, CYP2C18

Gene list: Cyclophosphamide
A phosphorodiamide that is 1,3,2-oxazaphosphinan-2-amine 2-oxide substituted by two 2-chloroethyl groups at the amino nitrogen atom. (Chemical Entities of Biological Interest Ontology, CHEBI_4027)
Link: http://www.drugbank.ca/drugs/DB00531
